Organism: Homo sapiens
Source: GenCC gene-disease validity submissions

Genes (3):
- ANO5 (anoctamin 5): supportive (autosomal dominant, Orphanet) PMID:22402862 PMID:31517061
- CAV3 (caveolin 3): supportive (autosomal dominant, Orphanet) PMID:10746614
- DAG1 (dystroglycan 1): limited (autosomal dominant, Ambry Genetics); supportive (autosomal dominant, Orphanet) PMID:38177406

Disease: isolated asymptomatic elevation of creatine phosphokinase
Identifier: MONDO:0016103
